Organism: Homo sapiens
Source: ENCODE eCLIP, as collected in the RBP Gene Set Collection v1.0
Content: genes whose RNA carries reproducible eCLIP peaks of the protein in the named cell line

Bound RNAs (16):
SNORD22, SNHG1, TNKS, SCARNA9, GPI, HMGB2, LDHA, NEAT1, NAP1L4, PCBD2, PRAME, LINC00115, ZFPM1, CEP295, MALAT1, CEP72

RNA-binding protein and cell line: SUPV3L1 K562
